regulation of establishment or maintenance of cell polarity
Homo sapiens, miEAA, miRPathDB GO Biological process mature

microRNAs (5):
hsa-miR-124-3p, hsa-miR-126-3p, hsa-miR-135a-5p, hsa-miR-144-5p, hsa-miR-4638-3p
